Organism: Mus musculus
Source: miEAA, miRBase Cluster precursor

microRNAs (2):
- mmu-mir-199b
- mmu-mir-3154

microRNA set: chr2 32318265 32318569
